# Cephaeline

Organism: Homo sapiens
Source: DSigDB
Evidence: PubChem bioassay activity

Targets (2):
- MITF (melanocyte inducing transcription factor)
- STK33 (serine/threonine kinase 33)
